Organism: Homo sapiens
Source: miEAA, miRTarBase mature

microRNAs (73):
- hsa-miR-122-5p
- hsa-miR-548az-5p
- hsa-miR-6771-5p
- hsa-miR-5693
- hsa-miR-367-5p
- hsa-miR-1912-3p
- hsa-miR-1827
- hsa-miR-3652
- hsa-miR-487a-3p
- hsa-miR-6746-5p
- hsa-miR-4638-5p
- hsa-miR-4486
- hsa-miR-5589-5p
- hsa-miR-1267
- hsa-miR-4796-3p
- hsa-miR-5089-5p
- hsa-miR-378g
- hsa-miR-4252
- hsa-miR-3187-5p
- hsa-miR-940
- hsa-miR-665
- hsa-miR-6499-3p
- hsa-miR-6893-5p
- hsa-miR-4722-5p
- hsa-miR-7160-5p
- hsa-miR-25-5p
- hsa-miR-552-3p
- hsa-miR-5192
- hsa-miR-4430
- hsa-miR-6860
- hsa-miR-744-3p
- hsa-miR-612
- hsa-miR-4649-3p
- hsa-miR-619-5p
- hsa-miR-6733-5p
- hsa-miR-143-5p
- hsa-miR-5702
- hsa-miR-1285-3p
- hsa-miR-1298-3p
- hsa-miR-6739-5p
- hsa-miR-7151-3p
- hsa-miR-154-3p
- hsa-miR-504-3p
- hsa-miR-194-3p
- hsa-miR-6124
- hsa-miR-7107-5p
- hsa-miR-1295b-5p
- hsa-miR-1234-3p
- hsa-miR-3929
- hsa-miR-4423-5p
- hsa-miR-658
- hsa-miR-5189-5p
- hsa-miR-3135b
- hsa-miR-4478
- hsa-miR-4731-5p
- hsa-miR-6506-5p
- hsa-miR-485-3p
- hsa-miR-4730
- hsa-miR-4768-3p
- hsa-miR-548t-5p
- hsa-miR-1307-3p
- hsa-miR-3934-5p
- hsa-miR-6807-5p
- hsa-miR-6808-5p
- hsa-miR-5698
- hsa-miR-3153
- hsa-miR-485-5p
- hsa-miR-6504-3p
- hsa-miR-6501-5p
- hsa-miR-6735-3p
- hsa-miR-539-3p
- hsa-miR-6884-5p
- hsa-miR-4668-5p

microRNA set: MRI1
